# Hypermethioninemia

Organism: Mus musculus
Source: SMPDB, Enrichment Map gene sets
Note: members projected from human orthologs

Genes (15):
- Bhmt (betaine-homocysteine methyltransferase)
- Cbs (cystathionine beta-synthase)
- Chdh (choline dehydrogenase)
- Cth (cystathionine gamma lyase)
- Dnmt1 (DNA methyltransferase 1)
- Il4i1 (interleukin 4 induced 1)
- Mars1 (methionine-tRNA synthetase 1)
- Mat2a (methionine adenosyltransferase 2A)
- Mat2b (methionine adenosyltransferase 2 non-catalytic beta subunit methionine)
- Msrb2 (methionine sulfoxide reductase B2)
- Msrb3 (methionine sulfoxide reductase B3)
- Mtap (methylthioadenosine phosphorylase)
- Mthfr (methylenetetrahydrofolate reductase)
- Shmt1 (serine hydroxymethyltransferase 1 (soluble))
- Srm (spermidine synthase)

Identifier: SMP0000341
